Disease: Malignant lymphoma - lymphoplasmacytic
Species: Homo sapiens
Database: DisGeNET, all sources
UMLS: C0334633
Class: Neoplastic Process

Score 0.1 to 0.3 (2):
- MYD88 (MYD88 innate immune signal transduction adaptor)
- PAX5 (paired box 5)

Score below 0.1, mostly text-mined (51):
IGH LPL CXCR4 ANPEP MYC ZAP70 CDR3 MALT1 CCND1 BCL6 BCL9 BLM BRAF BSG BTK SERPING1 CCND3 CD6 MS4A1 TNFRSF8 CD40LG CD79A CRK MAPK14 CTNNB1
IL4 IRF4 CD200 NCAM1 NOS1 NOS2 NOTCH2 MAPK1 SDC1 CXCL12 AIMP2 TCL1A MYOM2 GRAP2 TCL1B AHSA1 ACSBG1 RNF19A IBTK POLDIP2 IGHV4-34 BCL11A KRT20 EXOC2 RAPH1
SLC35B2
